ascending aorta hypoplasia
Mus musculus, Mouse Genome Informatics, Mammalian Phenotype annotations of single-gene genotypes

decrease in the number of normal cells in normal arrangement in the ascending aorta, typically resulting in decreased size

Identifier: MP:0010469
Synonyms: hypoplasia ascending aorta; hypoplastic ascending aorta
Parent terms: is a abnormal ascending aorta morphology

Genes whose perturbation gives this phenotype (6):
- Atp2a2 (ATPase, Ca++ transporting, cardiac muscle, slow twitch 2): Atp2a2<tm1Fwuy>/Atp2a2<tm1Fwuy> PMID:11679415
- b2b370.1Clo: b2b370.1Clo/b2b370.1Clo
- b2b635Clo: b2b635Clo/b2b635Clo
- b2b370Clo: b2b370Clo/b2b370Clo
- Hectd1 (HECT domain E3 ubiquitin protein ligase 1): Hectd1<b2b327Clo>/Hectd1<b2b327Clo>
- Tgfb2 (transforming growth factor, beta 2): Tgfb2<tm1Doe>/Tgfb2<tm1Doe> PMID:11390347
